Organism: Homo sapiens
Source: Probes & Drugs

Targets (4):
- TESK1 (testis associated actin remodelling kinase 1): inhibitor; biochemical pActivity 4.52
- TESK2 (testis associated actin remodelling kinase 2): inhibitor; biochemical pActivity 4.52
- LIMK1 (LIM domain kinase 1): inhibitor; biochemical pActivity 7.52; cellular pActivity 7.52
- LIMK2 (LIM domain kinase 2): inhibitor; biochemical pActivity 8.1; cellular pActivity 8.1

Compound: PMID22902653C35
